Phenotype: Increased level of L-pyroglutamic acid in urine
Species: Homo sapiens
Database: Human Phenotype Ontology gene annotations
Description: An increase in the level of L-pyroglutamic acid in the urine.
Identifier: HP:0410132
Synonyms: Elevated urine 5-oxoproline; Increased level of 5-oxo-L-proline in urine
Parent terms: is a Increased urine proteinogenic amino acid derivative level

Genes with this phenotype in their diseases (2):
- GSS (glutathione synthetase): glutathione synthetase deficiency with 5-oxoprolinuria (OMIM:266130); congenital nonspherocytic hemolytic anemia 6 (OMIM:231900, 4/4)
- OPLAH (5-oxoprolinase, ATP-hydrolysing): 5-oxoprolinase deficiency (OMIM:260005); 5-oxoprolinase deficiency (ORPHA:33572, very frequent)
